Curated Gene Ontology annotations of one organism
Evidence codes: EXP inferred from experiment; IDA direct assay

calcium channel inhibitor activity (molecular function, GO:0019855)
- P0DPC2 (Mu-theraphotoxin-Df1a): enables, IDA PMID:28542706

sodium channel inhibitor activity (molecular function, GO:0019871)
- P0DPC2: enables, IDA PMID:28542706

toxin activity (molecular function, GO:0090729)
- P0DPC2: enables, IDA PMID:28542706

extracellular region (cellular component, GO:0005576)
- P0DPC2: located in, EXP PMID:28542706

Organism: Davus fasciatus
